TG(22:5(7Z,10Z,13Z,16Z,19Z)/22:1(13Z)/o-18:0)
Homo sapiens, Harmonizome dataset HMDB Metabolites of Enzymes

Link: http://www.hmdb.ca/metabolites/HMDB55845
Set type: metabolite
Association: protein-metabolite associations by manual literature curation
Measurement: association by literature curation

Genes (34):
PNLIPRP1 CETP DGAT1 MOGAT3 APOE SLC27A1 PLB1 PNPLA3 PNLIPRP2 PNLIP CD36 CPT1A MGLL LIPC LIPG LIPF CPT2 CPT1B APOA5 MOGAT1 APOA4 APOA1 P4HB LIPA CEL
LIPE APOB CES1 APOC3 PNPLA4 MOGAT2 MTTP DGAT2 LPL
